# sulfurtransferase activity

Organism: Homo sapiens
Source: Harmonizome dataset GO Molecular Function Annotations 2023
Set type: molecular function
Association: gene-molecular function associations from curated gene annotations
Measurement: association by literature curation

Catalysis of the transfer of sulfur atoms from one compound (donor) to another (acceptor). (Gene Ontology, GO_0016783)

Genes (10):
MOCS3, TST, CTU2, MOCOS, MPST, LIAS, NFS1, UBA6, TSTD1, MOCS2

Link: http://amigo.geneontology.org/amigo/term/GO:0016783
